Gene set: GWAS AD GENES
Species: Homo sapiens
Database: Enrichr library Enrichr Users Contributed Lists 2020
Set type: gene lists contributed by users
Resource: https://maayanlab.cloud/Enrichr

Genes (51):
- MS4A6A (membrane spanning 4-domains A6A)
- APOC1 (apolipoprotein C1)
- PSMC3 (proteasome 26S subunit, ATPase 3)
- ABCA7 (ATP binding cassette subfamily A member 7)
- BIN1 (bridging integrator 1)
- CR1L (complement C3b/C4b receptor 1 like)
- STK24 (serine/threonine kinase 24)
- EPHA1 (EPH receptor A1)
- WNT3 (Wnt family member 3)
- APOE (apolipoprotein E)
- APOC2 (apolipoprotein C2)
- CASS4 (Cas scaffold protein family member 4)
- HLA-DRB3 (major histocompatibility complex, class II, DR beta 3)
- MS4A4E (membrane spanning 4-domains A4E)
- EXOC3L2 (exocyst complex component 3 like 2)
- FERMT2 (FERM domain containing kindlin 2)
- HLA-DQA2 (major histocompatibility complex, class II, DQ alpha 2)
- MS4A6E (membrane spanning 4-domains A6E)
- BCAM (basal cell adhesion molecule (Lutheran blood group))
- BCL3 (BCL3 transcription coactivator)
- UBE2L3 (ubiquitin conjugating enzyme E2 L3)
- BCKDK (branched chain keto acid dehydrogenase kinase)
- CLPTM1 (CLPTM1 regulator of GABA type A receptor forward trafficking)
- CSTF1 (cleavage stimulation factor subunit 1)
- CLU (clusterin)
- APOC4 (apolipoprotein C4)
- CR1 (complement C3b/C4b receptor 1 (Knops blood group))
- HLA-DRB4 (major histocompatibility complex, class II, DR beta 4)
- RELB (RELB proto-oncogene, NF-kB subunit)
- MADD (MAP kinase activating death domain)
- TOMM40 (translocase of outer mitochondrial membrane 40)
- HLA-DQA1 (major histocompatibility complex, class II, DQ alpha 1)
- EPC2 (enhancer of polycomb 2)
- MARK4 (microtubule affinity regulating kinase 4)
- MS4A4A (membrane spanning 4-domains A4A)
- BIN2 (bridging integrator 2)
- SLC24A4 (solute carrier family 24 member 4)
- CHRNA2 (cholinergic receptor nicotinic alpha 2 subunit)
- MS4A2 (membrane spanning 4-domains A2)
- SCARA3 (scavenger receptor class A member 3)
- MS4A3 (membrane spanning 4-domains A3)
- RAPSN (receptor associated protein of the synapse)
- PPP1R37 (protein phosphatase 1 regulatory subunit 37)
- HLA-DRB1 (major histocompatibility complex, class II, DR beta 1)
- ADAM10 (ADAM metallopeptidase domain 10)
- PVR (PVR cell adhesion molecule)
- PICALM (phosphatidylinositol binding clathrin assembly protein)
- NECTIN2 (nectin cell adhesion molecule 2)
- UBE2L5 (ubiquitin conjugating enzyme E2 L5)
- SCIMP (SLP adaptor and CSK interacting membrane protein)
- HLA-DRB5 (major histocompatibility complex, class II, DR beta 5)
